GO term: arterial endothelial cell differentiation
Species: Macaca mulatta
Database: Gene Ontology annotations
Description: The process in which a relatively unspecialized endothelial cell acquires specialized features of an arterial endothelial cell, a thin flattened cell that lines the inside surfaces of arteries.
Identifier: GO:0060842
Parent terms: is a blood vessel endothelial cell differentiation
Child terms with annotated genes: arterial endothelial cell fate commitment (2)
Aspect: biological process
Evidence codes: IEA electronic annotation

Genes annotated directly (2):
- HEY2 (hes related family bHLH transcription factor with YRPW motif 2): involved in, IEA
- NOTCH1 (notch receptor 1): involved in, IEA

Further genes annotated to more specific terms (2):
RBPJ, DLL1
